Organism: Homo sapiens
Source: Harmonizome dataset ChEA Transcription Factor Targets
Set type: transcription factor
Association: target gene-transcription factor associations from low-throughput or high-throughput transcription factor functional studies
Measurement: association by data aggregation

Genes (473):
MRTFA, LARGE1, IFT70B, KLF3, MED27, METTL8, KANK1, PLXDC2, USP45, BICC1, A1BG, CITED2, SEBOX, CELF2, ETL4, SETBP1, HNRNPA1L2, DNAJB9, HNRNPUL2, YES1, CHORDC1, CADM2, HEMK2, RBMX, TRPM6,
CILP, TBC1D5, EPM2A, SLC10A2, BLM, MYLK, ING2, MIR599, MNMIP1, RGMA, MLANA, SORCS1, CTSK, RBL2, MBNL1, AMY2B, B3GNT2, CCNYL1, BTAF1, BHLHE40, MTMR10, SMCHD1, COL18A1, NUP58, NUDT12,
SUCNR1, NUAK1, RNF11, RPRM, MCTP2, CSGALNACT1, CERS4, CHD7, CFAP161, PPHLN1, LOC100129924, TNFRSF11B, RAPGEF4, FIGN, XPR1, AHI1, DCUN1D3, FGF7, IL5, SNTB1, RALGAPB, PTK2, IVNS1ABP, STXBP5, PLAU,
DIAPH3, PGAP1, SELENOT, MYOM2, MEIS2, TMEM63A, KLF4, KLHL14, VPS54, INTS2, FBXW11, MID1, MBD5, COL12A1, NEURL1, ERCC5, LIPA, TGFBR2, PTCHD4, TMEM138, TMEM135, PRKG1, COL1A2, TAF3, SDC2,
SLC6A6, TNFRSF11A, MIER1, ATP6V1A, UQCRH, FAM107B, TMEM26, KDM4A, INVS, RPGRIP1L, ANGPT1, RPS24, IL7, NBEA, FAM114A2, MSR1, TBCK, EEA1, PLA2G4A, FARS2, TRPS1, TRIB2, ZFAND6, SLC7A11, FGFR2,
CPEB3, TTC1, IL33, B3GALNT1, EFNB2, KIF20B, ST3GAL5, LNPK, POFUT3, ADGRL2, MAGI1, TCIM, SLFNL1, CCNC, ZEB2, MRPL14, PSEN1, FGGY, ZC3H12C, AKT3, CRYBG3, PAPPA2, POC1B, ATP2B1, FLRT3,
USP24, MACF1, SH3TC2, RFWD3, RASA1, PRUNE2, PAX1, CDK19, UBE2D3, WDFY3, SKOR1, TRIM37, CHD9, TTLL7, B3GALT1, CSMD3, TCF7L2, DCSTAMP, BMPR2, IRX3, DYRK1A, RPS6, GALM, ZFAT, BCAR3,
CBLN2, CDH18, CDKL4, CCN3, CGNL1, NIPBL, ACVR2A, ABCC12, LNPEP, BBX, TNC, ZPLD1, SLC6A14, MARCKS, RUNX1T1, BCL2L1, NR2F2, CMTM4, LYSMD4, POPDC2, PCDH9, LCLAT1, BMPR1B, IRS2, RAG2,
MAF, C8orf48, NAF1, PLEKHA5, USP38, CCN2, GXYLT1, NHLRC3, LYPD6B, SLC25A26, MEIS1, FAT1, PSD3, DPH6, TLR4, CASP12, ATRNL1, LMO7, PARD3, WAC, KIF21A, DIP2B, PBX3, HAS2, RXFP2,
BASP1, PKHD1, KICS2, FYN, PKD1L3, MYO3B, RAB30, RAP1A, ZBTB20, BTG1, LURAP1, RC3H1, ANK3, EPHA3, TBK1, TERF2, NDN, ADGRV1, SUMO1, NFIA, SIAH1, GLCE, GATA3, NBEAL1, BANP,
CTNND2, AKAP10, C9orf152, ATP2C1, TMEM252, AXIN2, BBS9, TANK, MTUS1, FGF16, SPAG17, TAX1BP1, PCDH18, SUDS3, AGA, GRAMD2B, PPARGC1A, PDLIM3, LBR, MCF2L, CCDC50, BARX2, TRIB1, ADAMTS6, ARID2,
SIK3, CGGBP1, UNC5C, PARD3B, ZNF618, ARL6IP1, KAT6B, BACH1, AKAP13, MME, REL, ARHGAP21, TLE4, SPP1, ALPG, MORF4L1, UPP2, RIPK2, TAOK1, FTO, INPP5F, TMX3, GSDMC, UTP23, PSME3IP1,
GMEB2, ADCY9, TSC22D2, SLITRK5, FOXP1, COQ8A, EPHA4, FGF10, IFT70A, ACTBL2, CBLB, GADD45A, HAS1, SIM1, SLITRK1, MAPK1IP1L, RERE, ARHGAP28, SNX7, CDH11, NT5E, PPP4R3B, GRB14, PTGER4, KCNJ2,
SAMD4A, PCDH20, ANKS1B, MLF1, TXNDC5, DENND2D, ST3GAL1, TANC2, CTH, SRPK1, KITLG, BANK1, TSSK2, LIPN, TBC1D4, PTBP2, PALLD, PDLIM5, PTEN, BARD1, SLC12A8, DNAJC1, BABAM2, ZFHX4, SLC1A3,
MSH6, PPP3CA, API5, EYA4, MIR218-1, DSEL, PHLPP1, HSPA9, FRS2, JADE1, TENM2, CAMK2D, ZFAND3, MIRLET7I, MAML2, NFIB, LAMC1, RFX3, CXCL5, GLI3, TM4SF4, PDE1A, CNGB3, UHRF2, THEMIS,
PSMD14, GCNT2, BICD1, TRPM3, ZFPM2, TTC21B, PTHLH, STAG1, RBFOX2, USP6NL, EIF3H, TRIM27, HS3ST5, TMEFF2, RAD51B, METTL15, MCUB, CALCRL, NR2F1, LHFPL2, MIR491, MECOM, DOCK8, TBR1, OSBPL6,
IKZF2, PAX6, SUCO, ADAMTS5, LCA5, LRRIQ3, SRSF7, ARID1B, DYNC1LI1, RNF150, EXOC6B, HEG1, MAGI3, NFE2L2, TUSC1, DNAJC10, LRRC4C, SEMA3A, AADAT, CDH5, SCAMP1, SVIP, GCNT1, CCDC171, ARHGAP15,
EDIL3, PKN2, PRPF18, GFRA1, COBL, GATAD2A, AGO3, LPP, ARHGEF28, NRG1, ADGRL4, CCDC90B, SPART, DLC1, AEBP2, PRKAR2B, CDH6, GHR, MMADHC, N4BP1, QTMAN, SSTR4, SCD5, TXNDC11, MMP16,
VEGFC, CDC27, PDHX, TUBB4B, GPC5, NR6A1, B3GALT2, NRP1, SLC5A9, SLCO1C1, EXT1, UBR3, CPNE8, GAP43, BAZ2B, TACC2, TBXT, SAMD12, MACIR, LAMC3, TENM4, MIR21, NEGR1

Set: CEBPD
CCAAT/enhancer binding protein (C/EBP), delta. The protein encoded by this intronless gene is a bZIP transcription factor which can bind as a homodimer to certain DNA regulatory regions. It can also form heterodimers with the related protein CEBP-alpha. The encoded protein is important in the regulation of genes involved in immune and inflammatory responses, and may be involved in the regulation of genes associated with activation and/or differentiation of macrophages. The cytogenetic location of this locus has been reported as both 8p11 and 8q11. [provided by RefSeq, Sep 2010] (NCBI Entrez Gene Database, 1052)
Link: http://www.ncbi.nlm.nih.gov/gene/1052
